Gene list: PMC2995824__F1
Species: Homo sapiens
Database: Harmonizome dataset PFOCR Pathway Figure Associations 2023
Description: Regulation of muscle protein synthesis (Pathway Figure Optical Character Recognition, )
Study: PMC2995824
Link: https://pfocr.wikipathways.org/figures/PMC2995824__F1.html
Set type: pathway

Genes (7):
DEPTOR, MTOR, PRR5, RHEB, RICTOR, TSC1, TSC2
